Organism: Caenorhabditis elegans
Source: WormEnrichr library GO Biological Process AutoRIF
Set type: genes linked to the term through PubMed papers that mention both

Genes (28):
puf-8, puf-3, lin-39, gld-1, let-60, lin-35, sur-5, ark-1, let-23, bar-1, gap-3, pac-1, fbf-1, lin-1, sem-5, lin-45, mpk-1, sli-1, lin-15A, lig-4, puf-5, lin-3, lin-15B, gap-1, amx-2,
gap-2, fbf-2, unc-101

Set: negative regulation of Ras protein signal transduction (GO:0046580)
